glyoxalase (glycolic acid-forming) activity (GO:1990422)
Homo sapiens, miEAA, GO Annotations indirect mature

microRNAs (12):
- hsa-miR-92b-3p
- hsa-miR-4438
- hsa-miR-3674
- hsa-miR-135b-3p
- hsa-miR-92a-3p
- hsa-miR-6806-5p
- hsa-miR-222-3p
- hsa-miR-5680
- hsa-miR-3929
- hsa-miR-203a-3p
- hsa-miR-26b-5p
- hsa-miR-4478
